# muscle cell of mesothoracic lateral transverse muscle 3

Organism: Drosophila melanogaster
Source: FlyBase phenotype annotations (phenotypic class, or the anatomical structure affected)

Any muscle cell (FBbt:00005074) that is part of some mesothoracic lateral transverse muscle 3 (FBbt:00058374).

Genes whose perturbation gives this phenotype (1):
- Dr (Drop): Dr<Δ68> PMID:9486795

Identifier: FBbt:00000543
Synonyms: muscle cell of mesothoracic pleural external transverse muscle 3; T2 LT3 cell; T2 pet3 cell
Parent terms: is a mesothoracic lateral transverse muscle cell; is a muscle cell of lateral transverse muscle 3; part of mesothoracic lateral transverse muscle 3
